single-stranded DNA-dependent ATP-dependent DNA helicase complex
Escherichia coli K-12, Gene Ontology annotations

A protein complex that possesses single-stranded DNA-dependent DNA helicase activity.

Identifier: GO:0017117
Synonyms: ssDNA-dependent ATP-dependent DNA helicase complex
Parent terms: is a DNA helicase complex
Aspect: cellular component
Evidence codes: IDA direct assay; IPI physical interaction

Genes annotated directly (3):
- mutL (DNA mismatch repair protein MutL): part of, IPI PMID:17765269
- recQ (ATP-dependent DNA helicase RecQ): part of, IDA PMID:12805371
- uvrD (DNA helicase II): part of, IPI PMID:17765269
